Gene list: abnormality of primary teeth
Species: Homo sapiens
Database: Harmonizome dataset HPO Gene-Disease Associations
Description: Any abnormality of the primary tooth. (Human Phenotype Ontology, HP_0006481)
Link: http://compbio.charite.de/hpoweb/showterm?id=HP:0006481
Set type: phenotype
Association: gene-phenotype associations by mapping disease genes to disease phenotypes
Measurement: association by data aggregation

Genes (33):
ADAMTS2, ALPL, BCOR, CLCN7, COL3A1, CTSC, CTSK, EDAR, EDARADD, EHMT1, ERCC6, ERCC8, FERMT1, FGF10, FGFR2, FGFR3, FIG4, FLNA, GJA1, KCNJ2, MSX1, PTH1R, RAB23, RUNX2, SNX10,
STAT3, TCIRG1, TMCO1, TNFSF11, TRAF6, UBR1, VDR, WNT10A
